oculopharyngodistal myopathy 4
Caenorhabditis elegans, Alliance of Genome Resources disease annotations

An oculopharyngodistal myopathy that is characterized by progressive ptosis, ophthalmoparesis, facial and masseter weakness, and muscle weakness of the distal limbs and that has material basis in heterozygous trinucleotide repeat expansion (CGG) in the 5-prime untranslated region (UTR) of the RILPL1 gene on chromosome 12q24.

Identifier: DOID:0081300
Synonyms: OPDM4
Parent terms: is a autosomal dominant disease; is a oculopharyngodistal myopathy
Evidence codes: IEA electronic annotation

Associated genes (1):
- rilp-1 (RILP-like protein 1): implicated via orthology, IEA based on RILPL1 (Hsa)
